Relations of Homo sapiens DIP2B in curated interaction databases, through Pathway Commons

DIP2B interacts with ACTB (BioGRID) [PMID 34079125]; APEX1 (BioGRID) [PMID 28986522]; ARFGAP1 (IntAct/BioGRID) [PMID 28514442, 33961781]; ATG16L1 (BioGRID) [PMID 30196744]; AUP1 (IntAct/BioGRID) [PMID 22119785]; C11orf52 (BioGRID) [PMID 34079125]; CD6 (BioGRID) [PMID 33961781]; CDC34 (BioGRID) [PMID 29564676]; CNKSR3 (IntAct/BioGRID) [PMID 28514442, 33961781]; CXADR (BioGRID) [PMID 34079125]; DISC1 (IntAct) [PMID 31413325]; EFNB2 (IntAct/BioGRID) [PMID 26186194, 28514442, 33961781]; EGFR (IntAct/BioGRID) [PMID 35384245]; EIF1AD (BioGRID) [PMID 33961781]; ELAVL1 (BioGRID) [PMID 19322201]; EPHA4 (IntAct/BioGRID) [PMID 35384245]; EPHA7 (IntAct/BioGRID) [PMID 35384245]; EPHB2 (IntAct/BioGRID) [PMID 35384245]; ESR2 (BioGRID) [PMID 29509190]; EZR (IntAct/BioGRID) [PMID 29568061]; FGFR1 (IntAct/BioGRID) [PMID 35384245]; FGFR4 (IntAct/BioGRID) [PMID 35384245]; FKBP8 (BioGRID) [PMID 32877691]; FLOT1 (BioGRID) [PMID 34079125]; HAVCR2 (IntAct/BioGRID) [PMID 28514442, 33961781].
DIP2B interacts with HNRNPL (BioGRID) [PMID 28611215]; IFITM3 (BioGRID) [PMID 34709727]; IMPDH2 (BioGRID) [PMID 34079125]; KRAS (BioGRID) [PMID 30639242, 34079125]; LAMTOR1 (BioGRID) [PMID 34079125]; LCK (BioGRID) [PMID 34079125]; MAPRE1 (BioGRID) [PMID 34079125]; MAPRE3 (BioGRID) [PMID 34079125]; MAPT (IntAct) [PMID 35063084]; MTMR4 (BioGRID) [PMID 28675297]; MYC (IntAct) [PMID 21150319]; NRP1 (BioGRID) [PMID 34709727]; NTRK1 (BioGRID) [PMID 25921289]; NTRK3 (IntAct/BioGRID) [PMID 35384245]; PRPS2 (BioGRID) [PMID 33961781]; PTGES3 (BioGRID) [PMID 33961781]; RAB35 (BioGRID) [PMID 34079125]; RAD21 (BioGRID) [PMID 22145905]; RHOB (BioGRID) [PMID 34079125]; RHOJ (BioGRID) [PMID 31871319]; ROR2 (IntAct/BioGRID) [PMID 35384245]; RYBP (IntAct/BioGRID) [PMID 34316702]; SELE (IntAct/BioGRID) [PMID 28514442, 33961781]; SLC31A1 (BioGRID) [PMID 33961781]; SNCA (BioGRID) [PMID 36634849].
DIP2B interacts with SQSTM1 (IntAct/BioGRID) [PMID 20562859, 34079125]; SUMO2 (BioGRID) [PMID 32786267]; SWSAP1 (IntAct) [PMID 31665741]; TRIM25 (BioGRID) [PMID 29117863]; TRIM67 (BioGRID) [PMID 36215168]; TULP3 (BioGRID) [PMID 33187986]; VASP (BioGRID) [PMID 34079125]; VIRMA (BioGRID) [PMID 29507755]; YWHAH (IntAct/BioGRID) [PMID 36931259]; ZNRD2 (BioGRID) [PMID 33961781]; ZRANB1 (BioGRID) [PMID 35944360].